visceral motor neuron differentiation
Macaca mulatta, Gene Ontology annotations

The process in which neuroepithelial cells in the neural tube acquire specialized structural and/or functional features of visceral motor neurons. Visceral motor neurons innervate glandular targets and are responsible for transmission of motor impulses from the brain to the periphery. Differentiation includes the processes involved in commitment of a cell to a specific fate.

Identifier: GO:0021524
Parent terms: is a spinal cord motor neuron differentiation
Aspect: biological process
Evidence codes: IEA electronic annotation

Genes annotated directly (1):
- TBX20 (T-box transcription factor 20): involved in, IEA
